Kinase: IRAK1 (interleukin 1 receptor associated kinase 1)
Organism: Homo sapiens
Source: KEA3, PhosphoSitePlus 2021 library
Content: substrates from PhosphoSitePlus

Substrates (4):
PELI1 STAT3 IRAK1 PELI2
